Organism: Xenopus laevis
Source: Xenbase phenotype annotations

Genes whose perturbation gives this phenotype (2):
- kmt2d.L (lysine methyltransferase 2D L homeolog): morpholino injection PMID:30980591
- kmt2d.S (lysine methyltransferase 2D S homeolog): morpholino injection PMID:30980591

Phenotype: abnormal development of secondary heart field
An abnormal development of the secondary heart field.
Identifier: XPO:0132803
